# resistance to chemicals: decreased (tannic acid)

Organism: Saccharomyces cerevisiae S288C
Source: Saccharomyces Genome Database phenotype annotations

Genes whose perturbation gives this phenotype (49):
- MRX4 (Mrx4p): null, systematic mutation set, YPD, decreased survival on sub-lethal levels of the polyphenol, tannic acid PMID:33474531
- SHP1 (protein phosphatase regulator SHP1): null, systematic mutation set, YPD, decreased survival on sub-lethal levels of the polyphenol, tannic acid PMID:33474531
- YDR048C: null, systematic mutation set, YPD, decreased survival on sub-lethal levels of the polyphenol, tannic acid PMID:33474531
- KRE28 (Kre28p): null, systematic mutation set, YPD, decreased survival on sub-lethal levels of the polyphenol, tannic acid PMID:33474531
- YAP1 (DNA-binding transcription factor YAP1): null, classical genetics, synthetic complete, decreased survival on sub-lethal levels of the polyphenol, tannic acid; supplementation with increas PMID:33474531; null, systematic mutation set, YPD, decreased survival on sub-lethal levels of the polyphenol, tannic acid PMID:33474531
- TMN3 (Tmn3p): null, systematic mutation set, YPD, decreased survival on sub-lethal levels of the polyphenol, tannic acid PMID:33474531
- HUR1 (Hur1p): null, systematic mutation set, YPD, decreased survival on sub-lethal levels of the polyphenol, tannic acid PMID:33474531
- MAP1 (methionine aminopeptidase MAP1): null, systematic mutation set, YPD, decreased survival on sub-lethal levels of the polyphenol, tannic acid PMID:33474531
- VPS27 (ESCRT-0 subunit protein VPS27): null, systematic mutation set, YPD, decreased survival on sub-lethal levels of the polyphenol, tannic acid PMID:33474531
- ELO3 (fatty acid elongase ELO3): null, systematic mutation set, YPD, decreased survival on sub-lethal levels of the polyphenol, tannic acid PMID:33474531
- RPL39 (60S ribosomal protein eL39 RPL39): null, systematic mutation set, YPD, decreased survival on sub-lethal levels of the polyphenol, tannic acid PMID:33474531
- VPS53 (Vps53p): null, systematic mutation set, YPD, decreased survival on sub-lethal levels of the polyphenol, tannic acid PMID:33474531
- RPP1A (ribosomal protein P1 RPP1A): null, systematic mutation set, YPD, decreased survival on sub-lethal levels of the polyphenol, tannic acid PMID:33474531
- SIW14 (putative tyrosine protein phosphatase SIW14): null, systematic mutation set, YPD, decreased survival on sub-lethal levels of the polyphenol, tannic acid PMID:33474531
- BEM1 (phosphatidylinositol-3-phosphate-binding protein BEM1): null, systematic mutation set, YPD, decreased survival on sub-lethal levels of the polyphenol, tannic acid PMID:33474531
- ROX3 (Rox3p): null, systematic mutation set, YPD, decreased survival on sub-lethal levels of the polyphenol, tannic acid PMID:33474531
- YDR433W: null, systematic mutation set, YPD, decreased survival on sub-lethal levels of the polyphenol, tannic acid PMID:33474531
- PMR1 (Ca(2+)/Mn(2+)-transporting P-type ATPase PMR1): null, systematic mutation set, YPD, decreased survival on sub-lethal levels of the polyphenol, tannic acid PMID:33474531
- CDC50 (aminophospholipid translocase regulatory protein CDC50): null, systematic mutation set, YPD, decreased survival on sub-lethal levels of the polyphenol, tannic acid PMID:33474531
- ATP1 (F1F0 ATP synthase subunit alpha): null, systematic mutation set, YPD, decreased survival on sub-lethal levels of the polyphenol, tannic acid PMID:33474531
- VPS16 (tethering complex subunit VPS16): null, classical genetics, synthetic complete, concentration dependent reduction in growth on sub-lethal levels of the polyphenol, tannic acid, on  PMID:33474531; null, classical genetics, synthetic complete, decreased survival on sub-lethal levels of the polyphenol, tannic acid; supplementation with increas PMID:33474531; null, systematic mutation set, YPD, decreased survival on sub-lethal levels of the polyphenol, tannic acid PMID:33474531
- DEP1 (Rpd3L histone deacetylase complex subunit DEP1): null, systematic mutation set, YPD, decreased survival on sub-lethal levels of the polyphenol, tannic acid PMID:33474531
- RAV1 (Rav1p): null, systematic mutation set, YPD, decreased survival on sub-lethal levels of the polyphenol, tannic acid PMID:33474531
- VAM6 (Vam6p): null, systematic mutation set, YPD, decreased survival on sub-lethal levels of the polyphenol, tannic acid PMID:33474531
- VPS54 (Vps54p): null, classical genetics, synthetic complete, decreased survival on sub-lethal levels of the polyphenol, tannic acid; supplementation with increas PMID:33474531; null, classical genetics, synthetic complete | sodium dodecyl sulfate (0.01%), became tannic acid sensitive on SC media only after supplementation with SDS PMID:33474531; null, systematic mutation set, YPD, decreased survival on sub-lethal levels of the polyphenol, tannic acid PMID:33474531
- YCL007C: null, systematic mutation set, YPD, decreased survival on sub-lethal levels of the polyphenol, tannic acid PMID:33474531
- SNF7 (ESCRT-III subunit protein SNF7): null, classical genetics, synthetic complete, decreased survival on sub-lethal levels of the polyphenol, tannic acid; supplementation with increas PMID:33474531; null, classical genetics, synthetic complete | sodium dodecyl sulfate (0.01%), became tannic acid sensitive on SC media only after supplementation with SDS PMID:33474531; null, systematic mutation set, YPD, decreased survival on sub-lethal levels of the polyphenol, tannic acid PMID:33474531
- REG1 (protein phosphatase regulator REG1): null, systematic mutation set, YPD, decreased survival on sub-lethal levels of the polyphenol, tannic acid PMID:33474531
- VPS25 (ESCRT-II subunit protein VPS25): null, systematic mutation set, YPD, decreased survival on sub-lethal levels of the polyphenol, tannic acid PMID:33474531
- ERG24 (delta(14)-sterol reductase): null, systematic mutation set, YPD, decreased survival on sub-lethal levels of the polyphenol, tannic acid PMID:33474531
- SWI3 (Swi3p): null, systematic mutation set, YPD, decreased survival on sub-lethal levels of the polyphenol, tannic acid PMID:33474531
- SIN3 (transcriptional regulator SIN3): null, systematic mutation set, YPD, decreased survival on sub-lethal levels of the polyphenol, tannic acid PMID:33474531
- HSL7 (protein arginine N-methyltransferase): null, systematic mutation set, YPD, decreased survival on sub-lethal levels of the polyphenol, tannic acid PMID:33474531
- BUD19 (Dubious open reading frame; unlikely to encode a functional protein, based on available experimental and comparative sequence data; not conserved in closely related Saccharomyces species; 88% of ORF overlaps the verified gene RPL39; diploid mutant displays a weak budding pattern phenotype in a systematic assay): null, systematic mutation set, YPD, decreased survival on sub-lethal levels of the polyphenol, tannic acid PMID:33474531
- AFT1 (DNA-binding transcription factor AFT1): null, classical genetics, synthetic complete, decreased survival on sub-lethal levels of the polyphenol, tannic acid, on SC media PMID:33474531; null, classical genetics, synthetic complete, decreased survival on sub-lethal levels of the polyphenol, tannic acid; supplementation with increas PMID:33474531; null, systematic mutation set, YPD, decreased survival on sub-lethal levels of the polyphenol, tannic acid PMID:33474531
- SYP1 (Syp1p): null, systematic mutation set, YPD, decreased survival on sub-lethal levels of the polyphenol, tannic acid PMID:33474531
- YLR358C (uncharacterized protein): null, systematic mutation set, YPD, decreased survival on sub-lethal levels of the polyphenol, tannic acid PMID:33474531
- RPL6A (60S ribosomal protein eL6 RPL6A): null, systematic mutation set, YPD, decreased survival on sub-lethal levels of the polyphenol, tannic acid PMID:33474531
- SOD2 (superoxide dismutase SOD2): null, systematic mutation set, YPD, decreased survival on sub-lethal levels of the polyphenol, tannic acid PMID:33474531
- BMH1 (14-3-3 family protein BMH1): null, systematic mutation set, YPD, decreased survival on sub-lethal levels of the polyphenol, tannic acid PMID:33474531
- CCS1 (copper chaperone CCS1): null, systematic mutation set, YPD, decreased survival on sub-lethal levels of the polyphenol, tannic acid PMID:33474531
- YPS3 (aspartyl protease): null, systematic mutation set, YPD, decreased survival on sub-lethal levels of the polyphenol, tannic acid PMID:33474531
- MGA2 (Mga2p): null, systematic mutation set, YPD, decreased survival on sub-lethal levels of the polyphenol, tannic acid PMID:33474531
- GRR1 (SCF ubiquitin ligase complex subunit GRR1): null, classical genetics, synthetic complete, concentration dependent reduction in growth on sub-lethal levels of the polyphenol, tannic acid, on  PMID:33474531; null, classical genetics, synthetic complete, decreased survival on sub-lethal levels of the polyphenol, tannic acid; supplementation with increas PMID:33474531; null, systematic mutation set, YPD, decreased survival on sub-lethal levels of the polyphenol, tannic acid PMID:33474531
- ALO1 (D-arabinono-1,4-lactone oxidase): null, systematic mutation set, YPD, decreased survival on sub-lethal levels of the polyphenol, tannic acid PMID:33474531
- COG6 (Golgi transport complex subunit COG6): null, systematic mutation set, YPD, decreased survival on sub-lethal levels of the polyphenol, tannic acid PMID:33474531
- SPC72 (gamma-tubulin complex subunit SPC72): null, systematic mutation set, YPD, decreased survival on sub-lethal levels of the polyphenol, tannic acid PMID:33474531
- PTM1 (Ptm1p): null, systematic mutation set, YPD, decreased survival on sub-lethal levels of the polyphenol, tannic acid PMID:33474531
- NST1 (Nst1p): null, systematic mutation set, YPD, decreased survival on sub-lethal levels of the polyphenol, tannic acid PMID:33474531

Parent terms: is a resistance to chemicals: decreased
